microRNA set: nucleotide-binding domain, leucine rich repeat containing receptor signaling pathway (GO:0035872)
Species: Homo sapiens
Database: miEAA, GO Annotations indirect mature

microRNAs (32):
- hsa-miR-106a-5p
- hsa-miR-106b-5p
- hsa-miR-150-5p
- hsa-miR-17-5p
- hsa-miR-181a-5p
- hsa-miR-186-3p
- hsa-miR-20a-5p
- hsa-miR-20b-5p
- hsa-miR-302a-3p
- hsa-miR-302b-3p
- hsa-miR-302c-3p
- hsa-miR-302d-3p
- hsa-miR-302e
- hsa-miR-30b-5p
- hsa-miR-30c-5p
- hsa-miR-3159
- hsa-miR-372-3p
- hsa-miR-373-3p
- hsa-miR-519d-3p
- hsa-miR-520a-3p
- hsa-miR-520b-3p
- hsa-miR-520c-3p
- hsa-miR-520d-3p
- hsa-miR-520e-3p
- hsa-miR-520g-3p
- hsa-miR-520h
- hsa-miR-526b-3p
- hsa-miR-619-5p
- hsa-miR-6504-3p
- hsa-miR-6778-3p
- hsa-miR-7151-3p
- hsa-miR-93-5p
